Bladder pain
Homo sapiens, DisGeNET, all sources

UMLS: C0232849
Class: Sign or Symptom

Score below 0.1, mostly text-mined (23):
CTH SLC2A1 MIF PAWR F2RL3 PWAR4 ADRA1A BDNF CAMP CRHR2 HMGB1 IL1B IL6 INPP5D NGF PECAM1 PENK POMC CCL3 TAC1 TLR4 TNF TLR7
